SOX10 (human)
Homo sapiens, Enrichr library TRANSFAC and JASPAR PWMs

Set type: genes with a predicted binding motif of a transcription factor near the promoter
Resource: http://jaspar.genereg.net/html/DOWNLOAD/

Genes (139):
- OTOGL (otogelin like)
- LOC100288797
- METTL25B (methyltransferase like 25B)
- GSK3B (glycogen synthase kinase 3 beta)
- BNIP3L (BCL2 interacting protein 3 like)
- UBR1 (ubiquitin protein ligase E3 component n-recognin 1)
- SLCO4C1 (solute carrier organic anion transporter family member 4C1)
- ZNF559 (zinc finger protein 559)
- UGT8 (UDP glycosyltransferase 8)
- ABCB5 (ATP binding cassette subfamily B member 5)
- DIAPH2 (diaphanous related formin 2)
- NDUFS4 (NADH:ubiquinone oxidoreductase subunit S4)
- LUM (lumican)
- LCT (lactase)
- ID3 (inhibitor of DNA binding 3)
- FAM120B (family with sequence similarity 120 member B)
- GCG (glucagon)
- SAMD4A (sterile alpha motif domain containing 4A)
- VPS4B (vacuolar protein sorting 4 homolog B)
- ARMCX1 (armadillo repeat containing X-linked 1)
- ZNF544 (zinc finger protein 544)
- ZW10 (zw10 kinetochore protein)
- SUB1 (SUB1 regulator of transcription)
- CR2 (complement C3d receptor 2)
- TDRD12 (tudor domain containing 12)
- NLRP1 (NLR family pyrin domain containing 1)
- GM2A (ganglioside GM2 activator)
- SCOC (short coiled-coil protein)
- ATG4A (autophagy related 4A cysteine peptidase)
- DHRS7B (dehydrogenase/reductase 7B)
- COL11A1 (collagen type XI alpha 1 chain)
- ZNF559-ZNF177 (ZNF559-ZNF177 readthrough)
- MYL6B (myosin light chain 6B)
- TLR8 (toll like receptor 8)
- FXR1 (FMR1 autosomal homolog 1)
- SNX4 (sorting nexin 4)
- GJB1 (gap junction protein beta 1)
- MRNIP (MRN complex interacting protein)
- PXDC1 (PX domain containing 1)
- GABPA (GA binding protein transcription factor subunit alpha)
- PPP2R2B (protein phosphatase 2 regulatory subunit Bbeta)
- SNX16 (sorting nexin 16)
- SLC9A1 (solute carrier family 9 member A1)
- UBB (ubiquitin B)
- RBKS (ribokinase)
- TBCB (tubulin folding cofactor B)
- ANKRD31 (ankyrin repeat domain 31)
- RNLS (renalase, FAD dependent amine oxidase)
- POU2F2 (POU class 2 homeobox 2)
- PDE11A (phosphodiesterase 11A)
- VPS29 (VPS29 retromer complex component)
- RIGI (RNA sensor RIG-I)
- ZNF212 (zinc finger protein 212)
- PDE1B (phosphodiesterase 1B)
- MOB2 (MOB kinase activator 2)
- XAGE3 (X antigen family member 3)
- KCTD8 (potassium channel tetramerization domain containing 8)
- BBS4 (Bardet-Biedl syndrome 4)
- GIN1 (gypsy retrotransposon integrase 1)
- ZCCHC10 (zinc finger CCHC-type containing 10)
- HS3ST2 (heparan sulfate-glucosamine 3-sulfotransferase 2)
- SDF2 (stromal cell derived factor 2)
- REC114 (REC114 meiotic recombination protein)
- PLCB4 (phospholipase C beta 4)
- ZNF175 (zinc finger protein 175)
- CAVIN4 (caveolae associated protein 4)
- MTCL2 (microtubule crosslinking factor 2)
- TF (transferrin)
- BDNF (brain derived neurotrophic factor)
- RNPC3 (RNA binding region (RNP1, RRM) containing 3)
- SMAD4 (SMAD family member 4)
- CENPM (centromere protein M)
- DYSF (dysferlin)
- STARD4 (StAR related lipid transfer domain containing 4)
- SPEN (spen family transcriptional repressor)
- KLF13 (KLF transcription factor 13)
- LIPJ (lipase family member J)
- PDK4 (pyruvate dehydrogenase kinase 4)
- COMP (cartilage oligomeric matrix protein)
- DRD2 (dopamine receptor D2)
- ENAH (ENAH actin regulator)
- TSPO2 (translocator protein 2)
- NAPG (NSF attachment protein gamma)
- E2F5 (E2F transcription factor 5)
- FEM1A (fem-1 homolog A)
- KLHL2 (kelch like family member 2)
- CP (ceruloplasmin)
- SLC24A5 (solute carrier family 24 member 5)
- TTPA (alpha tocopherol transfer protein)
- PDE4D (phosphodiesterase 4D)
- NIBAN2 (niban apoptosis regulator 2)
- GPD1L (glycerol-3-phosphate dehydrogenase 1 like)
- STAP1 (signal transducing adaptor family member 1)
- RPGR (retinitis pigmentosa GTPase regulator)
- FOXJ3 (forkhead box J3)
- ADGRF5 (adhesion G protein-coupled receptor F5)
- ALKBH5 (alkB homolog 5, RNA demethylase)
- DCAF17 (DDB1 and CUL4 associated factor 17)
- ZNF286B (zinc finger protein 286B (pseudogene))
- UPP1 (uridine phosphorylase 1)
- CLDN2 (claudin 2)
- IL38 (interleukin 38)
- KLHL7 (kelch like family member 7)
- GPR174 (G protein-coupled receptor 174)
- VTCN1 (V-set domain containing T cell activation inhibitor 1)
- SCMH1 (Scm polycomb group protein homolog 1)
- RPP38 (ribonuclease P/MRP subunit p38)
- PLAA (phospholipase A2 activating protein)
- TOR3A (torsin family 3 member A)
- EDNRB (endothelin receptor type B)
- GNMT (glycine N-methyltransferase)
- C14ORF184
- TLN1 (talin 1)
- ZNF286A (zinc finger protein 286A)
- RGS2 (regulator of G protein signaling 2)
- MITF (melanocyte inducing transcription factor)
- CHAC1 (ChaC glutathione specific gamma-glutamylcyclotransferase 1)
- IL22 (interleukin 22)
- IKZF2 (IKAROS family zinc finger 2)
- AQP9 (aquaporin 9)
- CHRNB1 (cholinergic receptor nicotinic beta 1 subunit)
- ASAH1 (N-acylsphingosine amidohydrolase 1)
- SEC13 (SEC13 homolog, nuclear pore and COPII component)
- RAB29 (RAB29, member RAS oncogene family)
- CCDC28A (coiled-coil domain containing 28A)
- PEX26 (peroxisomal biogenesis factor 26)
- AARD (alanine and arginine rich domain containing protein)
- OSBPL1A (oxysterol binding protein like 1A)
- EIF2B5 (eukaryotic translation initiation factor 2B subunit epsilon)
- CHP2 (calcineurin like EF-hand protein 2)
- SCYL3 (SCY1 like pseudokinase 3)
- ITIH2 (inter-alpha-trypsin inhibitor heavy chain 2)
- DLG1 (discs large MAGUK scaffold protein 1)
- RO60 (Ro60, Y RNA binding protein)
- ISG20L2 (interferon stimulated exonuclease gene 20 like 2)
- PRPS1L1 (phosphoribosyl pyrophosphate synthetase 1 like 1)
- AKAP13 (A-kinase anchoring protein 13)
- TMEM144 (transmembrane protein 144)
- CRYGN (crystallin gamma N)
